ABpraapap
Caenorhabditis elegans, Alliance of Genome Resources curated wild-type expression

embryonic cell

Identifier: WBbt:0006062
Parent terms: is a embryonic cell

Genes expressed here (6):
- elt-6 (Transcription factor elt-6): (Nematoda Life Stage, in situ reporter) PMID:11532911
- hlh-2 (Helix-loop-helix protein hlh-2): (Nematoda Life Stage, immunohistochemistry) PMID:9187144
- ten-1 (EGF-like domain-containing protein;Teneurin-1;Tox-GHH domain-containing protein): (Nematoda Life Stage, in situ reporter) PMID:15936327
- cnd-1 (Neurogenic differentiation factor 1): (Nematoda Life Stage, in situ reporter) PMID:18587405
- egl-18 (Putative transcription factor egl-18): (Nematoda Life Stage, in situ reporter) PMID:11532911
- pes-1 (Forkhead box protein pes-1): (Nematoda Life Stage, in situ reporter) PMID:8162851
